Relations of Homo sapiens SURF4 in curated interaction databases, through Pathway Commons

SURF4 interacts with ABCE1 (BioGRID) [PMID 25659154]; ACKR2 (BioGRID) [PMID 33961781]; ADGRE5 (BioGRID) [PMID 33961781]; ADORA2B (BioGRID) [PMID 33961781]; AKAP1 (BioGRID) [PMID 34079125]; APEX1 (BioGRID) [PMID 28986522]; ARHGAP19 (BioGRID) [PMID 32203420]; ATG16L1 (BioGRID) [PMID 37689310]; ATG2A (IntAct) [PMID 31412244]; ATP2A3 (BioGRID) [PMID 33961781]; ATP5F1C (BioGRID) [PMID 33961781]; ATP5PF (BioGRID) [PMID 33961781]; ATP5PO (BioGRID) [PMID 26344197]; AUP1 (IntAct/BioGRID) [PMID 22119785]; AURKB (BioGRID) [PMID 31586073]; AVPR2 (BioGRID) [PMID 33961781]; BRF2 (IntAct) [PMID 17353931]; CAV2 (IntAct/BioGRID) [PMID 31980649]; CCNF (BioGRID) [PMID 36114006]; CD27 (BioGRID) [PMID 33961781]; CFTR (IntAct/BioGRID) [PMID 26618866, 36012204]; CIT (BioGRID) [PMID 31586073]; CLPP (BioGRID) [PMID 32628020]; COIL (BioGRID) [PMID 34079125]; COPB2 (BioGRID) [PMID 35271311].
SURF4 interacts with CTBP1 (IntAct) [PMID 31041561]; CTCF (BioGRID) [PMID 30459231]; CUL3 (BioGRID) [PMID 35563538]; CUL7 (BioGRID) [PMID 24711643]; DDRGK1 (BioGRID) [PMID 32807901]; DEGS1 (IntAct/BioGRID) [PMID 17353931]; DIO3 (BioGRID) [PMID 33961781]; DNAJC1 (BioGRID) [PMID 33957083]; DNAJC17 (BioGRID) [PMID 33957083]; DNAJC25 (BioGRID) [PMID 33957083]; DNAJC5 (BioGRID) [PMID 33957083]; DNAJC7 (BioGRID) [PMID 33957083]; DNAJC8 (BioGRID) [PMID 33957083]; DOCK1 (IntAct/BioGRID) [PMID 32203420]; DOCK3 (IntAct/BioGRID) [PMID 32203420]; DPP4 (BioGRID) [PMID 34709727]; EBAG9 (BioGRID) [PMID 34079125]; ELOVL5 (BioGRID) [PMID 34079125]; ERBB2 (IntAct/BioGRID) [PMID 26496610]; EZH2 (BioGRID) [PMID 36517590]; FAM8A1 (BioGRID) [PMID 33961781]; FBXO32 (BioGRID) [PMID 33462405]; FGFR1OP2 (IntAct/BioGRID) [PMID 26496610]; FPR2 (BioGRID) [PMID 33961781]; GPR173 (BioGRID) [PMID 33961781].
SURF4 interacts with GPR182 (BioGRID) [PMID 33961781]; GPR35 (BioGRID) [PMID 33961781]; GPR52 (BioGRID) [PMID 33961781]; H3-3A (BioGRID) [PMID 36089195]; H3-3B (BioGRID) [PMID 36089195]; H3C1 (BioGRID) [PMID 36089195]; H3C10 (BioGRID) [PMID 36089195]; H3C11 (BioGRID) [PMID 36089195]; H3C12 (BioGRID) [PMID 36089195]; H3C2 (BioGRID) [PMID 36089195]; H3C3 (BioGRID) [PMID 36089195]; H3C4 (BioGRID) [PMID 36089195]; H3C6 (BioGRID) [PMID 36089195]; H3C7 (BioGRID) [PMID 36089195]; H3C8 (BioGRID) [PMID 36089195]; HERC2 (BioGRID) [PMID 29511261]; HP1BP3 (BioGRID) [PMID 22939629]; HSPA5 (BioGRID) [PMID 22939629]; IFITM3 (IntAct/BioGRID) [PMID 30833792]; ISG15 (IntAct) [PMID 26259872]; KDELR1 (BioGRID) [PMID 33961781]; KIF23 (BioGRID) [PMID 31586073]; KRAS (IntAct) [PMID 30194290]; LGALS3BP (IntAct/BioGRID) [PMID 26496610]; LGALS9 (BioGRID) [PMID 31995728].
SURF4 interacts with LGR4 (BioGRID) [PMID 24639526]; LMAN1 (IntAct) [PMID 18287528]; LMBR1L (BioGRID) [PMID 31073040]; LPAR2 (BioGRID) [PMID 33961781]; LRRC31 (BioGRID) [PMID 33005030]; LRRK2 (IntAct) [PMID 31046837]; MFSD4A (BioGRID) [PMID 33961781]; MMS19 (BioGRID) [PMID 22678362]; MOV10 (BioGRID) [PMID 22658674]; MTNR1A (IntAct/BioGRID) [PMID 26514267]; NCSTN (BioGRID) [PMID 22939629]; NDUFB11 (BioGRID) [PMID 22939629]; NEK6 (IntAct) [PMID 17353931]; NFIA (BioGRID) [PMID 22939629]; NOP9 (IntAct/BioGRID) [PMID 26496610]; NPM1 (BioGRID) [PMID 22939629]; NR2C2 (BioGRID) [PMID 30463901]; NR3C1 (BioGRID) [PMID 31182584]; NRAS (IntAct/BioGRID) [PMID 30194290]; NRP1 (BioGRID) [PMID 34709727]; NTSR1 (BioGRID) [PMID 33961781]; NUDCD2 (BioGRID) [PMID 32665550]; NUP155 (BioGRID) [PMID 34079125]; NXF1 (BioGRID) [PMID 22658674]; OCRL (IntAct) [PMID 25107275].
SURF4 interacts with OPALIN (BioGRID) [PMID 33961781]; P2RY2 (BioGRID) [PMID 33961781]; P2RY6 (IntAct/BioGRID) [PMID 30833792]; P4HB (BioGRID) [PMID 22939629]; PARP1 (BioGRID) [PMID 34079125, 35013556]; PEX3 (BioGRID) [PMID 34079125]; PHB1 (BioGRID) [PMID 27025967]; PHGDH (BioGRID) [PMID 22939629]; PIGN (BioGRID) [PMID 33961781]; PLD3 (BioGRID) [PMID 35007762]; POLR1G (BioGRID) [PMID 34079125]; POMK (IntAct/BioGRID) [PMID 32707033]; PRKAR2B (IntAct/BioGRID) [PMID 26496610]; PRKN (BioGRID) [PMID 32929329, 35256949]; PSAP (BioGRID) [PMID 22939629]; PTP4A3 (IntAct) [PMID 17353931]; RAB5A (IntAct/BioGRID) [PMID 31980649]; RAB5C (BioGRID) [PMID 34079125]; RAB5IF (IntAct/BioGRID) [PMID 17353931]; RARA (BioGRID) [PMID 22939629]; RB1CC1 (BioGRID) [PMID 34226595]; RIGI (BioGRID) [PMID 32513696]; RNF4 (BioGRID) [PMID 29180619]; RPN1 (BioGRID) [PMID 32788342, 34079125]; RPN2 (BioGRID) [PMID 36168628].
SURF4 interacts with RRP1B (IntAct) [PMID 20926688]; S100A9 (BioGRID) [PMID 22939629]; SAFB (BioGRID) [PMID 22939629]; SAP18 (BioGRID) [PMID 22939629]; SEC61B (BioGRID) [PMID 34079125]; SEC62 (BioGRID) [PMID 34079125]; SEPTIN2 (BioGRID) [PMID 22939629]; SEPTIN7 (BioGRID) [PMID 22939629]; SERINC3 (IntAct/BioGRID) [PMID 17353931]; SF3B1 (BioGRID) [PMID 22939629]; SFXN1 (BioGRID) [PMID 34079125]; SLC15A3 (IntAct/BioGRID) [PMID 30833792]; SLC15A4 (IntAct) [PMID 32433612]; SLC16A11 (IntAct) [PMID 28666119]; SLC1A1 (BioGRID) [PMID 33961781]; SLC22A9 (IntAct/BioGRID) [PMID 28514442, 33961781]; SLC2A1 (BioGRID) [PMID 33961781]; SLC35F2 (BioGRID) [PMID 33961781]; SLC38A9 (IntAct) [PMID 25561175]; SLC43A3 (BioGRID) [PMID 33961781]; SLC6A5 (BioGRID) [PMID 33961781]; SNRNP40 (BioGRID) [PMID 37689310]; SNU13 (BioGRID) [PMID 22939629]; SPPL2B (IntAct/BioGRID) [PMID 28514442, 33961781]; SRSF1 (BioGRID) [PMID 22939629].
SURF4 interacts with SRSF5 (BioGRID) [PMID 22939629]; SRSF7 (BioGRID) [PMID 22939629]; SSR1 (BioGRID) [PMID 34079125]; STAU1 (BioGRID) [PMID 30948266]; STIM1 (BioGRID) [PMID 34079125]; STING1 (IntAct/BioGRID) [PMID 21903422, 29251827]; STOM (IntAct/BioGRID) [PMID 27173435]; STX6 (BioGRID) [PMID 35271311]; SYNGR1 (BioGRID) [PMID 33961781]; SYVN1 (BioGRID) [PMID 31056421]; TCTN2 (IntAct/BioGRID) [PMID 26638075]; TCTN3 (IntAct/BioGRID) [PMID 26638075]; TEX101 (IntAct/BioGRID) [PMID 30097533]; TGOLN2 (IntAct/BioGRID) [PMID 29568061, 35696571]; THOC2 (IntAct/BioGRID) [PMID 26496610]; TIPARP (BioGRID) [PMID 35439318]; TMBIM4 (IntAct) [PMID 17353931]; TMED10 (IntAct/BioGRID) [PMID 18287528, 35271311]; TMED2 (IntAct/BioGRID) [PMID 18287528, 35271311]; TMED7 (IntAct) [PMID 18287528]; TMED9 (IntAct) [PMID 18287528]; TMEM106B (BioGRID) [PMID 33545068]; TMEM184A (BioGRID) [PMID 33961781]; TMEM63A (BioGRID) [PMID 33961781]; TMEM72 (BioGRID) [PMID 33961781].
SURF4 interacts with TP53 (BioGRID) [PMID 32807901]; TPTE (IntAct/BioGRID) [PMID 28330616]; TRIM67 (BioGRID) [PMID 36215168]; TSPAN15 (BioGRID) [PMID 33961781]; UBAC2 (IntAct/BioGRID) [PMID 22119785]; UBE2O (BioGRID) [PMID 36273042]; UBL4A (BioGRID) [PMID 23246001]; UBR5 (BioGRID) [PMID 31365120]; UBXN8 (BioGRID) [PMID 26389662]; UNC93B1 (IntAct/BioGRID) [PMID 21903422, 30833792]; VAPA (IntAct/BioGRID) [PMID 26496610]; VIPR1 (BioGRID) [PMID 33961781]; VIPR2 (IntAct/BioGRID) [PMID 28514442, 33961781]; VIRMA (BioGRID) [PMID 29507755]; VKORC1 (BioGRID) [PMID 21103663]; WDR5 (BioGRID) [PMID 33022573]; WWOX (BioGRID) [PMID 30619736]; YIPF3 (IntAct/BioGRID) [PMID 28514442, 33961781]; ZNF598 (BioGRID) [PMID 28685749]; ZRANB1 (BioGRID) [PMID 35944360].
SURF4 is in a complex with ZFYVE27 (CORUM) [PMID 21976701].